Panel: Mitochondrial disease (part 2 of 2)
Species: Homo sapiens
Database: PanelApp Australia gene panels (green: diagnostic grade; amber: borderline; red: low evidence)
Description: This panel was developed by the Australian Genomics Mitochondrial Disease Flagship and was further refined by merging the panels used by VCGS and RMH. This panel contains: (1) disorders of oxidative phosphorylation (OXPHOS) subunits and their assembly factors, (2) defects of mitochondrial DNA, RNA and protein synthesis, (3) defects in the substrate-generating upstream reactions of OXPHOS, (4) defects in relevant cofactors and (5) defects in mitochondrial homeostasis (Mayr et al, 2015, PMID:25778941) as well as (6) a small number of other conditions that can mimic mitochondrial disorders. Please note the panel contains mitochondrially encoded genes. These may only be sequenced and analysed using particular assays such as mitochondrial genome sequencing or whole genome sequencing. Please check with the testing laboratory whether these genes are included in analysis. This panel has been compared against the Genomics England PanelApp Mitochondrial Disorders panel, and all discrepant gene classifications have been resolved with reciprocal feedback provided to Genomics England 23/03/2020. Updated following literature review 17/12/2025.
Parent terms: is a Metabolic disorders

Genes on the panel, continued:
- CHKB: green, (biallelic; Muscular dystrophy, congenital, megaconial type, MIM#	602541; Intellectual disability) PMID:21665002 PMID:23692895
- PNPT1: green, (biallelic; Combined oxidative phosphorylation deficiency 13 (MIM#614932); Deafness, autosomal recessive 70 (MIM#614934)) PMID:31752325 PMID:28645153
- MT-TY: green, (mitochondrial; Mitochondrial disease (MONDO:0044970), MT-TY-related) PMID:11071502 PMID:11756614
- MT-TQ: amber, (mitochondrial; Mitochondrial disease (MONDO:0044970), MT-TQ-related) PMID:11171912 PMID:10996779
- NUBPL: green, (biallelic; Mitochondrial complex I deficiency, nuclear type 21 - MIM#618242) PMID:20818383 PMID:32518176
- MTO1: green, (biallelic; Combined oxidative phosphorylation deficiency 10, OMIM #614702) PMID:26061759 PMID:29331171
- KGD4: amber, (biallelic; Leigh syndrome - MONDO:0009723, MRPS36/KGD4-related) PMID:38685873
- TXNIP: green, (biallelic; Metabolic disease MONDO:0005066, TXNIP-related) PMID:41116060 PMID:30755400
- MARS2: amber, (biallelic; Combined oxidative phosphorylation deficiency 25, OMIM #616430; Spastic ataxia 3, autosomal recessive, OMIM #611390) PMID:25754315
- MT-ATP8: amber, (mitochondrial; Mitochondrial disease MONDO:0044970, MT-ATP8 related) PMID:24153443 PMID:20207608
- RRM1: amber, (biallelic; Progressive external ophthalmoplegia with mitochondrial DNA deletions, autosomal recessive 6, MIM#	620647)
- LIPT2: green, (biallelic; Encephalopathy, neonatal severe, with lactic acidosis and brain abnormalities, MIM# 617668) PMID:28757203
- TIMM29: red, (biallelic; Sengers syndrome MONDO:0008922, TIMM29-related) PMID:40022150
- PC: green, (biallelic; Pyruvate carboxylase deficiency, MIM#	266150)
- NME3: red, (biallelic; Hypotonia; Neurodegeneration) PMID:30587587
- PINK1 (PTEN induced kinase 1): green, (biallelic; Parkinson disease 6, early onset, MIM# 605909) PMID:27604308 PMID:15087508
- COX6A2: green, (biallelic; Mitochondrial complex IV deficiency, nuclear type 18, MIM#619062) PMID:31155743 PMID:23460811
- MFF: green, (biallelic; Encephalopathy due to defective mitochondrial and peroxisomal fission 2, MIM# 617086) PMID:22499341 PMID:26783368
- GUK1: green, (biallelic; Mitochondrial DNA depletion syndrome 21, MIM# 621071) PMID:39230499
- PCK2: amber, (biallelic; Peripheral neuropathy (MONDO#0005244), PCK2-related) PMID:36845668
- SLC25A38: green, (biallelic; Anemia, sideroblastic, 2, pyridoxine-refractory, MIM#	205950) PMID:19412178
- PISD: green, (biallelic; Liberfarb syndrome, MIM# 618889; Intellectual disability) PMID:38801004 PMID:31263216
- LONP1 (lon peptidase 1, mitochondrial): green, (both monoallelic and biallelic; CODAS syndrome, MIM#600373; mitochondrial disease (MONDO:0044970), LONP1-related) PMID:31636596 PMID:36353900
- HMGCS2: green, (biallelic; HMG-CoA synthase-2 deficiency MIM#605911) PMID:25778941 PMID:9337379
- SCO1: green, (biallelic; Mitochondrial complex IV deficiency, nuclear type 4, MIM# 619048) PMID:11013136 PMID:19295170
- GFM1 (G elongation factor mitochondrial 1): green, (biallelic; Combined oxidative phosphorylation deficiency 1 MIM#609060) PMID:31680380 PMID:25852744
- SUCLA2: green, (biallelic; Mitochondrial DNA depletion syndrome 5 (encephalomyopathic with or without methylmalonic aciduria), MIM# 612073, MONDO:0012791) PMID:15877282 PMID:17287286
- PET100: green, (biallelic; Mitochondrial complex IV deficiency, nuclear type 12, MIM# 619055) PMID:24462369 PMID:25293719
- PPA2: green, (biallelic; Sudden cardiac failure, alcohol-induced, 617223; Sudden cardiac failure, infantile, 617222) PMID:27523598 PMID:34400813
- IBA57 (iron-sulfur cluster assembly factor IBA57): green, (biallelic; Multiple mitochondrial dysfunctions syndrome 3, MIM# 615330) PMID:23462291 PMID:25971455
- LYRM7: green, (biallelic; Mitochondrial complex III deficiency, nuclear type 8 - MIM#615838)
- TIMM22: amber, (biallelic; Mitochondrial disease, MONDO:0044970, TIMM22-related) PMID:30452684
- ACAD9: green, (biallelic; Mitochondrial complex I deficiency, nuclear type 20 MIM#611126) PMID:30025539
- SQOR: amber, (biallelic; Leigh-like disorder; Sulfide:quinone oxidoreductase deficiency (SQORD), MIM#619221) PMID:32160317
- MT-TK: green, (mitochondrial; MERRF; Encephalopathy)
- MRPS16: amber, (biallelic; Combined oxidative phosphorylation deficiency 2; OMIM #610498) PMID:28749478 PMID:15505824
- GTPBP3: green, (biallelic; Combined oxidative phosphorylation deficiency 23, MIM#616198) PMID:34276756 PMID:25434004
- SUCLG1: green, (biallelic; Mitochondrial DNA depletion syndrome 9 (encephalomyopathic type with methylmalonic aciduria) MIM#245400) PMID:33230783 PMID:28358460
- NDUFA8: amber, (biallelic; Mitochondrial complex I deficiency, nuclear type 37, MIM# 619272; Developmental delay) PMID:32385911 PMID:33153867
- MICU2: red, (biallelic; cognitive impairment; spasticity) PMID:29053821
- PMPCA: green, (biallelic; Spinocerebellar ataxia, autosomal recessive 2, MIM# 213200) PMID:25808372 PMID:26657514
- GFER: green, (biallelic; Myopathy, mitochondrial progressive, with congenital cataract, hearing loss, and developmental delay (MIM #613076)) PMID:28155230
- NDUFS2: green, (biallelic; Mitochondrial complex I deficiency, nuclear type 6 - MIM#618228) PMID:28031252 PMID:31411514
- OGDH: green, (biallelic; Oxoglutarate dehydrogenase deficiency, MIM# 203740; Developmental delay) PMID:32383294
- SDHD: green, (biallelic; Mitochondrial complex II deficiency, nuclear type 3, MIM# 619167) PMID:24367056 PMID:26008905
- MT-TL2: green, (mitochondrial; Mitochondrial disease (MONDO:0044970), MT-TL2-related) PMID:8923013 PMID:12398839
- ETFA: green, (biallelic; Glutaric acidemia IIA MIM#231680; Multiple acyl-CoA dehydrogenase deficiency (MADD)) PMID:1882842 PMID:12815589
- MRPS23: green, (biallelic; Hepatic disease; Combined respiratory chain complex deficiencies) PMID:26741492 PMID:17873122
- NDUFS7: green, (biallelic; Mitochondrial complex I deficiency, nuclear type 3 (MIM# 618224)) PMID:22644603
- TRMU: green, (biallelic; Liver failure, transient infantile, MIM# 613070) PMID:19732863
- TRNT1: green, (biallelic; Retinitis pigmentosa and erythrocytic microcytosis, MIM# 616959; Sideroblastic anemia with B-cell immunodeficiency, periodic fevers, and developmental delay, MI) PMID:25193871 PMID:23553769
- DNAJC30: green, (biallelic; Leber Hereditary Optic Neuropathy, MIM#619382)
- NDUFV1 (NADH:ubiquinone oxidoreductase core subunit V1): green, (biallelic; Mitochondrial complex I deficiency, nuclear type 4 MIM#618225) PMID:34807224
- PUS1: green, (biallelic; Myopathy, lactic acidosis, and sideroblastic anaemia 1, MIM# 600462) PMID:25227147 PMID:17056637
- NSUN3: green, (biallelic; Combined oxidative phosphorylation deficiency 48, MIM# 619012) PMID:27356879 PMID:32488845
- NDUFA1: green, (x-linked; Mitochondrial complex I deficiency, nuclear type 12 MIM#301020) PMID:29506883 PMID:19185523
- TIMCC: red, (monoallelic; Meniere's disease) PMID:40714634
- SLC25A32: green, (biallelic; Exercise intolerance, riboflavin-responsive, MIM# 616839) PMID:26933868 PMID:28443623
- SLC25A19: green, (biallelic; Microcephaly, Amish type, MIM#607196; Thiamine metabolism dysfunction syndrome 4 (progressive polyneuropathy type), MIM#613710) PMID:31506564 PMID:31295743
- NDUFAF8: green, (biallelic; Leigh syndrome) PMID:31866046
- TAFAZZIN: green, (x-linked; Barth syndrome, MIM# 302060)
- SLC25A4: green, (both monoallelic and biallelic; Mitochondrial DNA depletion syndrome 12A (cardiomyopathic type) AD, MIM#617184; Mitochondrial DNA depletion syndrome 12B (cardiomyopathic type) AR, MIM#615418) PMID:30046662 PMID:30013777
- SDHAF2 (succinate dehydrogenase complex assembly factor 2): red, (unknown; Paragangliomas 2, MIM# 601650)
- MRPL50: amber, (biallelic; Mitochondrial disease, MONDO: 004470, MRPL50-related)
- CLPB: green, (both monoallelic and biallelic; 3-methylglutaconic aciduria, type VII, with cataracts, neurologic involvement and neutropaenia, MIM# 616271; 3-methylglutaconic aciduria, type VIIA, autosomal d) PMID:25597510 PMID:34140661
- SHMT2 (serine hydroxymethyltransferase 2): green, (biallelic; Neurodevelopmental disorder with cardiomyopathy, spasticity, and brain abnormalities (NEDCASB), MIM#619121; Congenital microcephaly) PMID:33015733
- MRPL42: red, (biallelic; complex neurodevelopmental disorder MONDO:0100038)
- SLC16A13: red, (biallelic; Lactic acidosis MONDO:0006040, SLC16A13-related) PMID:42173862
- YME1L1: amber, (biallelic; Optic atrophy 11 MIM#617302; Mitochondrial disease, MONDO:0044970, YME1L1-related) PMID:30544562 PMID:27495975
- HMGCL: green, (biallelic; HMG-CoA lyase deficiency MIM#246450) PMID:25778941 PMID:11129331
- FOXRED1: green, (biallelic; Mitochondrial complex I deficiency, nuclear type 19 MIM#618241) PMID:33613441
- CPT2: green, (both monoallelic and biallelic; CPT II deficiency, infantile MIM#600649; CPT II deficiency, lethal neonatal	MIM#608836) PMID:25778941 PMID:12673791
- MT-ND4L (mitochondrially encoded NADH 4L dehydrogenase): amber, (mitochondrial; Mitochondrial disease (MONDO:0044970), MT-ND4L-related) PMID:8680405 PMID:11935318
- ISCU: green, (both monoallelic and biallelic; Myopathy with lactic acidosis, hereditary, MIM# 255125) PMID:29079705 PMID:18304497
- TACO1: green, (biallelic; Mitochondrial complex IV deficiency, nuclear type 8, MIM#	619052) PMID:19503089 PMID:20727754
- MT-ND6: green, (mitochondrial; Mitochondrial disease (MONDO:0044970), MT-ND6-related) PMID:5576045 PMID:20019223
- MRPL49: green, (biallelic; Combined oxidative phosphorylation deficiency 60, MIM# 621195) PMID:39417135
- IDH3G: green, (x-linked; Retinitis pigmentosa 99, MIM# 301148) PMID:40119724
- NDUFS1: green, (biallelic; Mitochondrial complex I deficiency, nuclear type 5 - MIM#618226) PMID:33751534 PMID:24952175
- NDUFB3: green, (biallelic; Mitochondrial complex I deficiency, nuclear type 25, MIM# 618246; MONDO:0032629) PMID:22499348 PMID:27091925
- PDP1: green, (biallelic; Pyruvate dehydrogenase phosphatase deficiency - MIM#608782) PMID:31392110 PMID:19184109
- NDUFAF4: green, (biallelic; Mitochondrial complex I deficiency, nuclear type 15 - MIM#618237) PMID:32949790 PMID:28853723
- MT-TT: green, (mitochondrial; Mitochondrial disease (MONDO:0044970), MT-TT-related) PMID:32083134 PMID:8769114
- SERAC1: green, (biallelic; 3-methylglutaconic aciduria with deafness, encephalopathy, and Leigh-like syndrome, MIM# 614739) PMID:29205472 PMID:32684373
- DARS2 (aspartyl-tRNA synthetase 2, mitochondrial): green, (biallelic; Leukoencephalopathy with brain stem and spinal cord involvement and lactate elevation, MIM# 611105) PMID:17384640 PMID:15002045
- MT-TH: green, (mitochondrial; Mitochondrial disease (MONDO:0044970), MT-TH-related) PMID:12682337 PMID:14967777
- MIPEP: green, (biallelic; Combined oxidative phosphorylation deficiency 31, MIM#	617228) PMID:27799064
- COA3: red, (biallelic; Mitochondrial complex IV deficiency, nuclear type 14, MIM#619058) PMID:25604084
- SLC25A3: green, (biallelic; Mitochondrial phosphate carrier deficiency, MIM# 610773) PMID:17273968 PMID:21763135
- MT-TM: green, (mitochondrial; mitochondrial disease (MONDO:0044970), MT-TM-related) PMID:9633749 PMID:24711008
- MT-ND5: green, (mitochondrial; Mitochondrial disease (MONDO:0044970), MT-ND5-related) PMID:17400793 PMID:11938446
- GATB: amber, (biallelic; inborn mitochondrial metabolism disorder MONDO:0004069) PMID:30283131 PMID:38703036
- SLC25A12: green, (biallelic; Developmental and epileptic encephalopathy 39, MIM# 612949) PMID:19641205 PMID:24515575
- NDUFV2: green, (biallelic; Mitochondrial complex I deficiency, nuclear type 7 (MIM#618229)) PMID:12754703 PMID:19167255
- MT-TW: green, (mitochondrial; Mitochondrial disease (MONDO:0044970), MT-TW-related) PMID:7695240 PMID:9266739
- FBXL4: green, (biallelic; Mitochondrial DNA depletion syndrome 13 (encephalomyopathic type) MIM#615471) PMID:28940506
- EXOSC3: amber, (biallelic; Pontocerebellar hypoplasia, type 1B	614678; Intellectual disability) PMID:28687512
- NDUFAF1 (NADH:ubiquinone oxidoreductase complex assembly factor 1): green, (biallelic; Mitochondrial complex I deficiency, nuclear type 11 - MIM#618234) PMID:17557076 PMID:21931170
- BCS1L: green, (biallelic; Bjornstad syndrome, MIM# 262000; Leigh syndrome, MIM# 256000) PMID:26563427 PMID:24172246
- CRAT: amber, (biallelic; Neurodegeneration with brain iron accumulation 8, MIM#	617917; Leigh syndrome) PMID:29395073 PMID:31448845
- CHCHD10 (coiled-coil-helix-coiled-coil-helix domain containing 10): green, (monoallelic; Frontotemporal dementia and/or amyotrophic lateral sclerosis 2 615911; Spinal muscular atrophy, Jokela type 615048) PMID:24934289 PMID:25428574
- SCO2: green, (biallelic; Mitochondrial complex IV deficiency, nuclear type 2, MIM# 604377) PMID:10545952 PMID:11673586
- SLC19A2: green, (biallelic; Thiamine-responsive megaloblastic anaemia syndrome, MIM# 249270) PMID:10391221 PMID:10978358
- MT-CO2: green, (mitochondrial; Mitochondrial respiratory chain complex deficiency, MONDO:0000066, MT-CO2-related) PMID:34325999 PMID:30315213
- OPA1: green, (both monoallelic and biallelic (but biallelic mutations cause a more severe disease form); OPA1-related optic atrophy with or without extraocular features, MONDO:0800181) PMID:30165240
- TOMM70 (translocase of outer mitochondrial membrane 70): amber, (biallelic; Mitochondrial disease, MONDO:0044970, TOMM70-related) PMID:31907385
- D2HGDH: green, (biallelic; D-2-hydroxyglutaric aciduria MIM#600721) PMID:25778941 PMID:31349060
- TWNK: green, (both monoallelic and biallelic; Mitochondrial DNA depletion syndrome 7 (hepatocerebral type) 271245; Perrault syndrome 5 616138) PMID:32234020 PMID:18593709
- HPDL: green, (biallelic; Neurodevelopmental disorder with progressive spasticity and brain white matter abnormalities (NEDSWMA), MIM#619026; Progressive neurological disorder) PMID:32707086
- TOP3A: green, (biallelic; Microcephaly, growth restriction, and increased sister chromatid exchange 2, MIM# 618097; Progressive external ophthalmoplegia with mitochondrial DNA deletions,) PMID:30057030 PMID:33631320
- LYRM4: amber, (biallelic; Combined oxidative phosphorylation deficiency 19, MIM# 615595) PMID:23814038 PMID:31497476
- APTX: green, (biallelic; Ataxia, early-onset, with oculomotor apraxia and hypoalbuminemia MIM#208920) PMID:30986824 PMID:26256098
- ACADVL (acyl-CoA dehydrogenase very long chain): green, (biallelic; VLCAD deficiency MIM#201475) PMID:25778941 PMID:8845838
- SDHC: red, (unknown; Mitochondrial disease MONDO:0044970) PMID:31469588 PMID:29884839
- MT-TL1 (mitochondrially encoded tRNA leucine 1 (UUA/G)): green, (mitochondrial; Mitochondrial disease (MONDO:0044970), MT-TL1-related) PMID:9323566 PMID:12221518
- PMPCB: green, (biallelic; Multiple mitochondrial dysfunctions syndrome 6, MIM# 617954) PMID:29576218
- HARS2 (histidyl-tRNA synthetase 2, mitochondrial): green, (biallelic; Perrault syndrome 2, MIM# 614926) PMID:31827252
- MICOS13: green, (biallelic; Combined oxidative phosphorylation deficiency 37, MIM#	618329) PMID:29618761 PMID:27623147
- MT-TG: green, (mitochondrial; Mitochondrial disease (MONDO:0044970), MT-TG-related) PMID:8079988 PMID:9199564
- TIMM50: green, (biallelic; 3-methylglutaconic aciduria, type IX, MIM# 617698) PMID:27573165 PMID:32369862
- TYMP: green, (biallelic; Mitochondrial DNA depletion syndrome 1 (MNGIE type), MIM# 603041) PMID:9924029 PMID:14757860
- MRPL12: red, (biallelic; Growth retardation; neurological deterioration) PMID:23603806
- LIG3: green, (biallelic; Mitochondrial DNA depletion syndrome 20 (MNGIE type), MIM# 619780)
- CA5A (carbonic anhydrase 5A): green, (biallelic; Hyperammonemia due to carbonic anhydrase VA deficiency, MIM#	615751)
- MRPL3: green, (biallelic; Combined oxidative phosphorylation deficiency 9; OMIM #614582) PMID:27815843 PMID:21786366
- ACO2: green, (both monoallelic and biallelic (but biallelic mutations cause a more severe disease form); Infantile cerebellar-retinal degeneration, MIM#614559; Optic atrophy 9, MIM# 616289) PMID:22405087 PMID:25351951
- FDX2: green, (biallelic; Mitochondrial myopathy, episodic, with optic atrophy and reversible leukoencephalopathy, MIM# 251900; inborn mitochondrial myopathy MONDO:0009637) PMID:24281368 PMID:28803783
- PDK3: green, (x-linked; Charcot-Marie-Tooth disease, X-linked dominant, 6, MIM# 300905) PMID:23297365 PMID:28902413
- PREPL: green, (biallelic; Myasthenic syndrome, congenital, 22 MIM#616224; hypotonia-cystinuria syndrome) PMID:28726805 PMID:27604308
- COQ4: green, (biallelic; Coenzyme Q10 deficiency, primary, 7, MIM# 616276; Spastic ataxia 10, autosomal recessive, MIM# 620666) PMID:25658047 PMID:26185144
- MTFMT: green, (biallelic; Combined oxidative phosphorylation deficiency 15, MIM# 614947; Mitochondrial complex I deficiency, nuclear type 27, MIM# 618248) PMID:21907147 PMID:23499752
- COX14: amber, (biallelic; Mitochondrial complex IV deficiency, nuclear type 10, MIM#	619053) PMID:22243966
- MDH2 (malate dehydrogenase 2): green, (biallelic; Developmental and epileptic encephalopathy 51 MIM#617339) PMID:34766628 PMID:27989324
- TARS2: green, (biallelic; Combined oxidative phosphorylation deficiency 21, MIM# 615918) PMID:24827421 PMID:26811336
- PDHB: green, (biallelic; Pyruvate dehydrogenase E1-beta deficiency - MIM#614111)
- HTRA2: green, (biallelic; 3-methylglutaconic aciduria, type VIII, MIM#	617248) PMID:27208207 PMID:27696117
- CYC1: green, (biallelic; Mitochondrial complex III deficiency, nuclear type 6 MIM#615453) PMID:23910460 PMID:34252606
- MT-TI: green, (mitochondrial; Mitochondrial disease (MONDO:0044970), MT-TI-related) PMID:15121771 PMID:21982779
- SLC25A21: amber, (biallelic; Mitochondrial DNA depletion syndrome-18 MIM#618811) PMID:29517768
- MRPS34: green, (biallelic; Combined oxidative phosphorylation deficiency 32, MIM# 617664) PMID:28777931
- COQ2: green, (biallelic; Coenzyme Q10 deficiency, primary, 1, MIM# 607426; MONDO:0011829) PMID:16400613 PMID:17332895
- GDAP1: green, (both monoallelic and biallelic; Charcot-Marie-Tooth disease, axonal, type 2K	607831, MIM# Charcot-Marie-Tooth disease, axonal, with vocal cord paresis, MIM#	607706; Charcot-Marie-Tooth disease) PMID:16172208 PMID:21753178
- ATP5F1E: green, (biallelic; Mitochondrial complex V (ATP synthase) deficiency, nuclear type 3 MIM#614053) PMID:20566710 PMID:27626380
- OPA3: green, (both monoallelic and biallelic (but biallelic mutations cause a more severe disease form); 3-methylglutaconic aciduria, type III (MGA3) (MIM#258501), AR; Optic atrophy 3 with cataract (MIM#165300), AD) PMID:25159689 PMID:31119193
- TAMM41: green, (biallelic; Combined oxidative phosphorylation deficiency-56 (COXPD56), MIM#620139; hypotonia) PMID:35321494 PMID:29253589
- AGK: green, (biallelic; Sengers syndrome, MIM#212350; Cataract 38 MIM#614691) PMID:22415731 PMID:25208612
- NDUFB10: green, (biallelic; fatal infantile lactic acidosis; cardiomyopathy) PMID:28040730 PMID:32025618
- NDUFB9: amber, (biallelic; Mitochondrial complex I deficiency, nuclear type 24, MIM#618245) PMID:22200994 PMID:38129218
- SUCLG2: red, (monoallelic; Mitochondrial disease, MONDO:0044970) PMID:33484326
- MTNAP1: amber, (biallelic; Mitochondrial disease, MONDO:0044970) PMID:41720819
- MT-RNR1: green, (mitochondrial; Mitochondrial disease (MONDO:0044970), MT-RNR1-related) PMID:20301595 PMID:7698299
- TOMM7 (translocase of outer mitochondrial membrane 7): green, (biallelic; Garg-Mishra progeroid syndrome, MIM# 620601) PMID:36299998 PMID:36282599
- NDUFS3: green, (biallelic; Mitochondrial complex I deficiency, nuclear type 8 - MIM#618230) PMID:22499348 PMID:30140060
- SDHB: green, (biallelic; Mitochondrial complex II deficiency, nuclear type 4, MIM# 619224; Complex II deficiency) PMID:22972948 PMID:26925370
- TIMMDC1: green, (biallelic; Mitochondrial complex I deficiency, nuclear type 31 MIM#618251) PMID:28604674 PMID:30981218
- LRPPRC: green, (biallelic; Mitochondrial complex IV deficiency, nuclear type 5, (French-Canadian) MIM#220111) PMID:32972427 PMID:26510951
- WARS2: green, (biallelic; Parkinsonism-dystonia 3, childhood-onset, MIM# 619738; Neurodevelopmental disorder, mitochondrial, with abnormal movements and lactic acidosis, with or without ) PMID:29120065 PMID:31970218
- MT-ND2: green, (mitochondrial; Mitochondrial disease (MONDO:0044970), MT-ND2-related) PMID:26258512 PMID:16738010
- SMDT1: amber, (biallelic; Mitochondrial disease, MONDO:0044970, SMDT1-related) PMID:37454773
- GFM2: green, (biallelic; Combined oxidative phosphorylation deficiency 39, OMIM #618397) PMID:22700954 PMID:26016410
- ATP5PB: red, (monoallelic; Hypermetabolism due to uncoupled mitochondrial oxidative phosphorylation-2 (HUMOP2), MIM#620085) PMID:36239646
- OXCT1: green, (biallelic; Succinyl CoA:3-oxoacid CoA transferase deficiency MIM#245050) PMID:25778941 PMID:10964512
- NDUFAF7: red, (monoallelic; Pathologic myopia) PMID:28837730
- QARS1: green, (biallelic; Microcephaly, progressive, seizures, and cerebral and cerebellar atrophy, MIM# 615760) PMID:28620870 PMID:25471517
- MSTO1: green, (both monoallelic and biallelic; Myopathy, mitochondrial, and ataxia, MIM#	617675) PMID:28554942 PMID:28544275
- SDHAF1: green, (biallelic; Mitochondrial complex II deficiency, nuclear type 2, MIM# 619166) PMID:19465911 PMID:26749241
- IARS2: green, (biallelic; Cataracts, growth hormone deficiency, sensory neuropathy, sensorineural hearing loss, and skeletal dysplasia, MIM# 616007) PMID:28328135 PMID:30419932
- TUFM: green, (biallelic; Combined oxidative phosphorylation deficiency 4, OMIM #610678; MONDO:0012534) PMID:28132884 PMID:26741492
- MT-ND1: green, (mitochondrial; Mitochondrial respiratory chain complex deficiency, MONDO:0000066, MT-ND1-related) PMID:39147111 PMID:36717040
- MT-TP: green, (mitochondrial; Mitochondrial disease (MONDO:0044970), MT-TP-related) PMID:7689388 PMID:11196116
- MRPS25: red, (biallelic; Combined oxidative phosphorylation deficiency 50, MIM#	619025; Dyskinetic cerebral palsy) PMID:31039582
- TEFM: green, (biallelic; Combined oxidative phosphorylation deficiency 58, MIM# 620451) PMID:36823193
- CEP89: amber, (biallelic; Mitochondrial complex IV deficiency) PMID:23575228
- COX18: green, (biallelic; Mitochondrial complex IV deficiency, nuclear type 25, MIM# 621487; Charcot-Marie-Tooth disease, axonal, type 2MM, MIM# 621488) PMID:40830826
- DNAJC19: green, (biallelic; 3-methylglutaconic aciduria, type V MIM#610198) PMID:16055927 PMID:17244376
- LIAS: green, (biallelic; Hyperglycinaemia, lactic acidosis, and seizures, MIM# 614462) PMID:22152680 PMID:24334290
- NDUFS6 (NADH:ubiquinone oxidoreductase subunit S6): green, (biallelic; Mitochondrial complex I deficiency, nuclear type 9 - MIM#618232) PMID:15372108 PMID:19259137
- COA7: green, (biallelic; Spinocerebellar ataxia, autosomal recessive, with axonal neuropathy 3 MIM#618387) PMID:30885959 PMID:29718187
- TIMM8A: green, (x-linked; Mohr-Tranebjaerg syndrome, MIM# 304700) PMID:11803487 PMID:11405816
- RNASEH1: green, (biallelic; Progressive external ophthalmoplegia with mitochondrial DNA deletions, autosomal recessive 2 MIM#616479) PMID:26094573 PMID:31258551
- NDUFAF6: green, (biallelic; Mitochondrial complex I deficiency, nuclear type 17 (MIM#618239)) PMID:30642748
- CYCS: green, (monoallelic; Thrombocytopenia 4, MIM#612004) PMID:18345000 PMID:24326104
- MT-TV: green, (mitochondrial; Mitochondrial disease (MONDO:0044970), MT-TV-related) PMID:9450773 PMID:12056939
- SLC22A5: green, (biallelic; Carnitine deficiency, systemic primary MIM#212140) PMID:9916797 PMID:25778941
- GMPR: red, (monoallelic; progressive external ophthalmoplegia) PMID:31600844
- POLG2: green, (both monoallelic and biallelic; Progressive external ophthalmoplegia with mitochondrial DNA deletions, autosomal dominant 4, MIM# 610131; Mitochondrial DNA depletion syndrome 16 , MIM# 618528) PMID:16685652 PMID:21555342
- ATP5F1D: amber, (biallelic; Mitochondrial complex V (ATP synthase) deficiency, MIM# 618120) PMID:29478781
- PDE12: green, (biallelic; Mitochondrial disease MONDO:0044970, PDE12-related)
- NDUFAF5: green, (biallelic; Mitochondrial complex I deficiency, nuclear type 3 MIM#618224) PMID:34797029
- MT-TS2: green, (mitochondrial; Mitochondrial disease (MONDO:0044970), MT-TS2-related) PMID:9792552 PMID:10090882
- KIF5A: red, (monoallelic; Myoclonus, intractable, neonatal MIM#617235) PMID:27463701 PMID:27414745
- FH: green, (both monoallelic and biallelic; hereditary leiomyomatosis and renal cell cancer MONDO:0007888; fumaric aciduria MONDO:0011730) PMID:11865300 PMID:28300276
- FXN: green, (biallelic; Friedreich ataxia, MIM# 229300) PMID:10500103 PMID:11351132
- UQCRFS1: green, (biallelic; Mitochondrial Complex III deficiency; lactic acidosis) PMID:31883641
- UQCRC2: green, (biallelic; Mitochondrial complex III deficiency, nuclear type 5, MIM# 615160) PMID:28275242 PMID:23281071
- PANK2: green, (biallelic; HARP syndrome MIM#607236; Neurodegeneration with brain iron accumulation 1 MIM#234200) PMID:25778941 PMID:11479594
- TMEM126B: green, (biallelic; Mitochondrial complex I deficiency, nuclear type 29, MIM# 618250) PMID:27374774 PMID:27374773
- AMACR: green, (biallelic; Bile acid synthesis defect, congenital, 4, MIM# 214950; Alpha-methylacyl-CoA racemase deficiency, MIM# 614307) PMID:35641312 PMID:35428665
- ME2: red, (biallelic; inborn disorder of energy metabolism MONDO:0019243) PMID:39401966
- YARS2: green, (biallelic; Myopathy, lactic acidosis, and sideroblastic anaemia 2 MIM# 613561; sideroblastic anaemia) PMID:24430573 PMID:24344687
- ATP5F1B: amber, (monoallelic; Dystonia 38, susceptibility to, MIM# 621502; Hypermetabolism due to uncoupled mitochondrial oxidative phosphorylation 2, MIM# 620085) PMID:36860166 PMID:36239646
- SLC25A20: green, (biallelic; Carnitine-acylcarnitine translocase deficiency MIM#212138) PMID:9399886 PMID:31108048
- ETFB: green, (biallelic; Glutaric acidemia IIB MIM#231680; Multiple acyl-CoA dehydrogenase deficiency (MADD)) PMID:12815589 PMID:7912128
- MT-RNR2: red, (mitochondrial; mitochondrial disease MONDO:0044970, MT-RNR2-related) PMID:29233888 PMID:17761147
- TK2: green, (biallelic; Mitochondrial DNA depletion syndrome 2 (myopathic type), MIM# 609560; Progressive external ophthalmoplegia with mitochondrial DNA deletions, autosomal recessive) PMID:11687801 PMID:12391347
- L2HGDH: green, (biallelic; L-2-hydroxyglutaric aciduria, MIM#236792) PMID:29884839 PMID:37995940
- NDUFB8: green, (biallelic; Mitochondrial complex I deficiency, nuclear type 32 - MIM#618252) PMID:29429571 PMID:30770271
- ABAT: green, (biallelic; mtDNA depletion syndrome (MDS)) PMID:25738457 PMID:27903293
- NAXE (NAD(P)HX epimerase): green, (biallelic; Encephalopathy, progressive, early-onset, with brain oedema and/or leukoencephalopathy, MIM# 617186) PMID:27122014 PMID:27616477
- PPCS: green, (biallelic; Cardiomyopathy, dilated, 2C, MIM# 618189) PMID:29754768 PMID:35616428
- MECR (mitochondrial trans-2-enoyl-CoA reductase): green, (biallelic; Dystonia, childhood-onset, with optic atrophy and basal ganglia abnormalities, MIM# 617282; MONDO:0015003) PMID:27817865 PMID:33401012
- MGME1 (mitochondrial genome maintenance exonuclease 1): green, (biallelic; Mitochondrial DNA depletion syndrome 11, MIM# 615084) PMID:23313956 PMID:29572490
- KARS1: green, (biallelic; Leukoencephalopathy with or without deafness (LEPID), MIM#619147; Deafness, autosomal recessive 89, MIM# 613916) PMID:26741492 PMID:31618474
- ACADM: green, (biallelic; Acyl-CoA dehydrogenase, medium chain, deficiency of MIM#201450) PMID:25778941 PMID:1972503
- SLC25A24: green, (monoallelic; Fontaine progeroid syndrome	MIM#612289) PMID:29100094 PMID:29100093
- RTN4IP1: green, (biallelic; Optic atrophy 10 with or without ataxia, mental retardation, and seizures, MIM#616732) PMID:26593267 PMID:31077085
- NDUFA6: green, (biallelic; Mitochondrial complex I deficiency, nuclear type 33, MIM#	618253) PMID:30245030
- VPS13C: green, (biallelic; Early-onset Parkinson disease-23, MIM# 616840) PMID:26942284
- MRPS14: amber, (biallelic; Combined oxidative phosphorylation deficiency 38, MIM#	618378) PMID:30358850
- PPOX: green, (both monoallelic and biallelic; Porphyria variegata	MIM#176200) PMID:25778941 PMID:9811936
- NAXD: green, (biallelic; Encephalopathy, progressive, early-onset, with brain edema and/or leukoencephalopathy, 2 MIM#618321) PMID:30576410
- TRAK1: green, (biallelic; Epileptic encephalopathy, early infantile, 68, MIM# 618201) PMID:28940097 PMID:28364549
- NDUFA9: green, (biallelic; Mitochondrial complex I deficiency, nuclear type 26) PMID:28671271
